microRNA: cel-lsy-6
Species: Caenorhabditis elegans
Database: miRecords validated targets

Validated targets (1):
- cog-1 (Homeobox domain-containing protein): PMID 14685240, 18463285, 16921378
